Organism: Macaca mulatta
Source: Gene Ontology annotations
Aspect: molecular function
Evidence codes: IEA electronic annotation

Genes annotated directly (1):
- GPR158: enables, IEA

GO term: G protein-coupled glycine receptor activity
Combining with glycine and transmitting the signal across the membrane by changing the activity of intracellular G protein signaling.
Identifier: GO:0160079
Synonyms: metabotropic glycine receptor activity; mGlyR
Parent terms: is a G protein-coupled neurotransmitter receptor activity
